GO term: positive regulation of TORC2 signaling
Species: Homo sapiens
Database: Gene Ontology annotations
Description: Any process that activates or increases the frequency, rate or extent of TORC2 signaling.
Identifier: GO:1904515
Synonyms: positive regulation of TORC2 signal transduction; up regulation of TORC2 signal transduction; up regulation of TORC2 signaling; up-regulation of TORC2 signal transduction; up-regulation of TORC2 signaling; upregulation of TORC2 signal transduction
Parent terms: is a positive regulation of TOR signaling; is a regulation of TORC2 signaling
Regulates: positively regulates TORC2 signaling
Aspect: biological process
Evidence codes: IBA biological aspect of ancestor; IDA direct assay; IEA electronic annotation; IMP mutant phenotype; ISS sequence or structural similarity

Genes annotated directly (8):
- OTUD7B (OTU deubiquitinase 7B): involved in, IDA PMID:28489822
- AKT1 (AKT serine/threonine kinase 1): involved in, IEA
- NCKAP1L (NCK associated protein 1 like): involved in, IMP PMID:32647003
- SIK3 (SIK family kinase 3): involved in, IMP PMID:30232230
- TBK1 (TANK binding kinase 1): involved in, ISS; IEA
- OTUD5 (OTU deubiquitinase 5): involved in, IMP PMID:33110214; IBA
- EP300 (EP300 lysine acetyltransferase): involved in, IDA PMID:22084251
- USP9X (ubiquitin specific peptidase 9 X-linked): involved in, IDA PMID:33378666
